GO0005578 proteinaceous extracellular matrix
Homo sapiens, miEAA, miRWalk GO mature

microRNAs (127):
hsa-miR-25-3p, hsa-miR-423-3p, hsa-miR-335-5p, hsa-miR-143-3p, hsa-miR-633, hsa-miR-192-5p, hsa-miR-205-5p, hsa-miR-181a-5p, hsa-miR-520h, hsa-miR-24-3p, hsa-miR-324-3p, hsa-miR-125a-5p, hsa-miR-125a-3p, hsa-miR-30a-3p, hsa-miR-21-5p, hsa-miR-200b-3p, hsa-miR-425-5p, hsa-miR-331-3p, hsa-miR-133a-3p, hsa-miR-142-3p, hsa-miR-744-5p, hsa-miR-361-5p, hsa-miR-18a-5p, hsa-miR-155-5p, hsa-miR-148a-3p,
hsa-miR-148b-3p, hsa-let-7e, hsa-miR-378a-3p, hsa-miR-145-5p, hsa-miR-877-3p, hsa-miR-138-5p, hsa-miR-125b-5p, hsa-miR-373-3p, hsa-miR-181c-3p, hsa-miR-29a-3p, hsa-miR-302d-3p, hsa-miR-375-3p, hsa-miR-1301-3p, hsa-miR-34b-5p, hsa-miR-98-5p, hsa-miR-92b-3p, hsa-miR-296-3p, hsa-miR-106b-3p, hsa-miR-520g-3p, hsa-miR-29b-3p, hsa-miR-31-5p, hsa-miR-9-5p, hsa-miR-383-5p, hsa-miR-93-5p, hsa-let-7b-5p,
hsa-miR-10b-5p, hsa-miR-616-3p, hsa-miR-134-5p, hsa-miR-204-5p, hsa-miR-330-3p, hsa-miR-7-5p, hsa-miR-372-3p, hsa-miR-320a-3p, hsa-miR-421, hsa-miR-92a-3p, hsa-miR-103a-3p, hsa-miR-615-3p, hsa-miR-29c-3p, hsa-miR-20a-5p, hsa-miR-122-5p, hsa-miR-126-5p, hsa-miR-15a-5p, hsa-miR-1-3p, hsa-miR-132-3p, hsa-miR-451a, hsa-miR-20b-5p, hsa-miR-26a-5p, hsa-miR-147a, hsa-let-7e-5p, hsa-miR-126-3p,
hsa-miR-10a-5p, hsa-miR-221-3p, hsa-miR-197-3p, hsa-miR-195-5p, hsa-miR-26b-3p, hsa-miR-1260b, hsa-mir-31, hsa-miR-19a-3p, hsa-miR-106a-5p, hsa-miR-34b-3p, hsa-miR-100-5p, hsa-miR-150-5p, hsa-miR-324-5p, hsa-miR-200c-3p, hsa-miR-149-5p, hsa-miR-186-5p, hsa-miR-185-5p, hsa-miR-107, hsa-miR-146b-5p, hsa-miR-219a-5p, hsa-miR-424-5p, hsa-miR-193b-3p, hsa-miR-27b-3p, hsa-miR-3928-3p, hsa-miR-671-5p,
hsa-miR-16-5p, hsa-miR-15b-5p, hsa-miR-30d-5p, hsa-miR-27a-3p, hsa-miR-504-5p, hsa-miR-140-5p, hsa-miR-30a-5p, hsa-miR-124-3p, hsa-miR-17-5p, hsa-miR-484, hsa-miR-128-3p, hsa-miR-1909-5p, hsa-miR-503-5p, hsa-miR-19b-3p, hsa-miR-215-5p, hsa-miR-596, hsa-miR-101-3p, hsa-miR-34a-5p, hsa-miR-338-3p, hsa-miR-106b-5p, hsa-miR-1296-5p, hsa-miR-26b-5p, hsa-miR-424-3p, hsa-miR-222-3p, hsa-miR-769-3p,
hsa-miR-1229-3p, hsa-miR-505-3p
